Organism: Candida dubliniensis CD36
Source: Gene Ontology annotations
Aspect: biological process
Evidence codes: IEA electronic annotation

Genes annotated directly (1):
- CDC28 (cyclin-dependent serine/threonine-protein kinase): acts upstream of or within, IEA

GO term: negative regulation of attachment of mitotic spindle microtubules to kinetochore
Any process that stops, prevents or reduces the frequency, rate or extent of attachment of spindle microtubules to kinetochore involved in mitotic sister chromatid segregation.
Identifier: GO:1902424
Synonyms: down regulation of attachment of spindle microtubules to kinetochore involved in mitosis; down regulation of attachment of spindle microtubules to kinetochore involved in mitotic sister chromatid segregation; down regulation of attachment of spindle microtubules to mitotic chromosome; down-regulation of attachment of spindle microtubules to kinetochore involved in mitosis; down-regulation of attachment of spindle microtubules to kinetochore involved in mitotic sister chromatid segregation; down-regulation of attachment of spindle microtubules to mitotic chromosome
Parent terms: is a negative regulation of attachment of spindle microtubules to kinetochore; is a regulation of attachment of mitotic spindle microtubules to kinetochore
Regulates: negatively regulates attachment of mitotic spindle microtubules to kinetochore
